Organism: Homo sapiens
Source: miEAA, miRTarBase mature

microRNAs (14):
- hsa-miR-3972
- hsa-miR-491-3p
- hsa-miR-3665
- hsa-miR-600
- hsa-miR-6872-3p
- hsa-miR-1202
- hsa-miR-3194-5p
- hsa-miR-1253
- hsa-miR-2682-3p
- hsa-miR-125a-3p
- hsa-miR-6781-3p
- hsa-miR-3185
- hsa-miR-4662a-5p
- hsa-miR-4480

microRNA set: WDR41
